GO term: regulation of gluconeogenesis
Species: Mus musculus
Database: Gene Ontology annotations
Description: Any process that modulates the frequency, rate or extent of gluconeogenesis, the formation of glucose from noncarbohydrate precursors, such as pyruvate, amino acids and glycerol.
Identifier: GO:0006111
Parent terms: is a regulation of glucose metabolic process; is a regulation of carbohydrate biosynthetic process
Regulates: regulates gluconeogenesis
Child terms with annotated genes: negative regulation of gluconeogenesis (28); positive regulation of gluconeogenesis (33)
Aspect: biological process
Evidence codes: IBA biological aspect of ancestor; IEA electronic annotation; IEP expression pattern; IMP mutant phenotype; ISO sequence orthology; ISS sequence or structural similarity

Genes annotated directly (16):
- Acadm (acyl-Coenzyme A dehydrogenase, medium chain): involved in, IMP PMID:18459129
- Cry1 (cryptochrome circadian regulator 1): involved in, IEP PMID:29937374; IMP PMID:29937374
- Dgkq (diacylglycerol kinase, theta): involved in, IEA; ISO
- Fbp1 (fructose bisphosphatase 1): involved in, ISS; IEA; ISO
- Foxo1 (forkhead box O1): acts upstream of or within, IMP (regulates gluconeogenesis) PMID:18497885
- Gnmt (glycine N-methyltransferase): acts upstream of or within, IMP PMID:17937387 | involved in, IBA
- Lep (leptin): acts upstream of or within, IMP PMID:16513828
- Nln (neurolysin (metallopeptidase M3 family)): acts upstream of or within, IMP (occurs in liver) PMID:24719317
- Nr3c1 (nuclear receptor subfamily 3, group C, member 1): acts upstream of or within, IMP PMID:7628695
- Ogt (O-linked N-acetylglucosamine (GlcNAc) transferase (UDP-N-acetylglucosamine:polypeptide-N-acetylglucosaminyl transferase)): involved in, IMP PMID:23395176
- Pdk2 (pyruvate dehydrogenase kinase, isoenzyme 2): involved in, IMP PMID:22360721
- Ranbp2 (RAN binding protein 2): acts upstream of or within, IMP (part of intracellular glucose homeostasis) PMID:17069463
- Sesn2 (sestrin 2): acts upstream of or within, IMP PMID:22958918
- Slc35b4 (solute carrier family 35, member B4): acts upstream of or within, IMP PMID:21507882
- Tcf7l2 (transcription factor 7 like 2, T cell specific, HMG box): acts upstream of or within, IMP PMID:23028378 | involved in, IBA
- Zfp692 (zinc finger protein 692): involved in, ISS; IEA; ISO

Further genes annotated to more specific terms (54):
Mst1, Mup4, Kat2b, Mup1, Sirt1, Creb1, Stk11, Sirt7, Arpp19, Ep300, Ppp4r3a, Prkag1, Ctdspl2, Dgat2, Usp7, Serpina12, Il6, Ddb1, Ppargc1a, Clk2, Ptpn2, Wdr5, Mup3, Obp2a, C1qtnf3,
Erfe, Ppp4r3b, Pgp, Prkaca, Adipoq, Hif1a, Prkag2, Mup5, Oprm1, Gpt, Kat2a, Lepr, Nr0b1, Mup11, Mtcl2, Xpc, Sik1, Pfkfb1, Gcg, Nnmt, C1qtnf12, Sirt6, Mup2, Supt20, Ppara,
Hnf4a, Tox4, Prkag3, Gck
